Disease: angiosarcoma
Species: Rattus norvegicus
Database: Rat Genome Database disease ontology annotations
Description: A vascular cancer that derives from the cells that line the walls of blood vessels or lymphatic vessels.
Identifier: DOID:0001816
Synonyms: angiosarcomas; hemangiosarcoma; hemangiosarcomas
Parent terms: is a sarcoma; is a vascular cancer
Child terms with annotated genes: breast angiosarcoma (3)
Evidence codes: ISO sequence orthology

Genes annotated directly (21):
- Med12 (mediator complex subunit 12): ISO from ClinVar PMID:21868628
- Csf3 (colony stimulating factor 3): ISO from CTD PMID:9774950
- Col18a1 (collagen type XVIII alpha 1 chain): ISO from CTD PMID:17569031
- Kras (KRAS proto-oncogene, GTPase): ISO from CTD PMID:10930038
- Flt1 (Fms related receptor tyrosine kinase 1): ISO from CTD PMID:17569031
- Vegfa (vascular endothelial growth factor A): ISO from CTD PMID:17569031
- Tp53 (tumor protein p53): ISO from CTD PMID:10626228; ISO from CTD PMID:10930038; ISO PMID:26440310
- Vegfc (vascular endothelial growth factor C): ISO from CTD PMID:17569031
- Plcg1 (phospholipase C, gamma 1): ISO from CTD PMID:24633157
- Tek (TEK receptor tyrosine kinase): ISO from CTD PMID:17569031
- Hras (HRas proto-oncogene, GTPase): ISO from CTD PMID:10930038
- Myc (MYC proto-oncogene, bHLH transcription factor): ISO from CTD PMID:17569031; ISO PMID:26440310
- Ctnnb1 (catenin beta 1): ISO from CTD PMID:13678655
- Jun (Jun proto-oncogene, AP-1 transcription factor subunit): ISO from CTD PMID:17569031
- Kdr (kinase insert domain receptor): ISO from CTD PMID:17569031
- Gja4 (gap junction protein, alpha 4): ISO from CTD PMID:17569031
- Angpt2 (angiopoietin 2): ISO from CTD PMID:17569031
- Kcnn4 (potassium calcium-activated channel subfamily N member 4): ISO PMID:27531900 | ameliorates, ISO PMID:27531900
- Stat3 (signal transducer and activator of transcription 3): ISO PMID:18700251
- Ptprb (protein tyrosine phosphatase, receptor type, B): ISO from CTD PMID:24633157; ISO PMID:24633157; ISO PMID:26440310
- Ccnd1 (cyclin D1): ISO from CTD PMID:17569031

Further genes annotated to more specific terms (1):
Pik3ca
